M1 macrophage, Pancreas, Pancreatic tumor
Mus musculus, CellMarker 2.0

Cell Ontology: CL:0000863
Papers: Multiomic characterization of pancreatic cancer-associated macrophage polarization reveals deregulated metabolic programs driven by the GM-CSF-PI3K pathway. Frontiers in immunology 2020 (PMID 32174923)
Tissue: Pancreas
Condition: Pancreatic tumor

Marker genes (2):
- Il12b (interleukin 12b): experiment (PMID 32174923)
- Tnf (tumor necrosis factor): reported as Tnfa; experiment (PMID 32174923)
